Organism: Caenorhabditis elegans
Source: Alliance of Genome Resources curated wild-type expression

Genes expressed here (1):
- pnc-1 (nicotinamidase): (Nematoda Life Stage, in situ reporter) PMID:19820182

Structure: Z4.apapaapa
Dorsal uterus; cell of pedigree Z4.apapaapa.
Identifier: WBbt:0004075
Parent terms: is a dorsal uterine precursor cell; is a uv2
